# GO0070498 interleukin 1 mediated signaling pathway

Organism: Mus musculus
Source: miEAA, miRWalk GO mature

microRNAs (10):
- mmu-miR-30e-5p
- mmu-miR-149-5p
- mmu-miR-9-5p
- mmu-miR-7578
- mmu-miR-135b-5p
- mmu-miR-26a-5p
- mmu-miR-181a-5p
- mmu-miR-324-3p
- mmu-miR-15a-5p
- mmu-miR-146a-5p
